Organism: Homo sapiens
Source: miEAA, miRWalk Diseases mature

microRNAs (1):
- hsa-miR-223-3p

microRNA set: Ventricular Dysfunction
